Dmrta1 (doublesex and mab-3 related transcription factor like family A1)
Mus musculus, DoRothEA, low-confidence levels D and E

Confidence scale: A (highest, curated) to E (lowest, predicted from motifs or co-expression)

Confidence E, positive mode of regulation (170):
Raver2, Fam47e, Trmt10a, Hadh, Aldh7a1, Ttpa, Mycl, Pdik1l, Mtres1, Mllt3, Isca2, Pecr, Pccb, Pank1, Ocln, Dcph1, Rnf43, Tst, Ppm1h, Muc15, Pierce2, Fam174b, Ldhd, Atpaf1, Lratd2,
Paip2b, Strbp, Sp5, Ehhadh, Gpt2, Itga5, Pdss2, Adgrv1, Cltrn, Pter, Them6, Nt5dc1, Tm7sf2, Frk, Pcyox1, Dnajc19, Foxa1, Spsb1, Cspg4, Hint2, Btc, Epb41l4b, Kctd10, Gpt, Qdpr,
Ptpn3, Esrrg, Mthfsl, Mccc2, Lyplal1, Rsph3b, Patj, Spr, Chchd2l2, Eci2, Gfpt2, Stx19, Cyp39a1, Cebpa, Arid5a, Pls1, Rmnd1, Mthfs, Fbxo27, Ddah1, C1qtnf1, Pals1, Acot13, Mrpl35, Cyb5a,
Retsat, Echs1, Rida, Cdo1, Trf, Nudt19, Mtarc1, Yipf3, Gpam, Marveld2, Cds1, Suclg1, Aldh2, Kbtbd3, Tom1l1, Macir, Suox, Rsph3a, Gjb1, Six1, Rbm47, D630039A03Rik, Tmprss2, Ephx2, Ghr,
Mlph, Pafah2, Tubb6, Hlcs, Glrb, Ptgr2, Pgap4, Cat, Hsdl2, Oxsm, Aldh3a2, Dnajc28, Slitrk6, Dcun1d3, Sptlc3, Plekho2, Eci3, Chmp4c, Kbtbd6, Dhfr, Rmi1, Aldh5a1, Decr1, Tmem60, Trmt1l,
Mrpl44, Arhgap23, L2hgdh, Gkap1, Pex11a, Lmo7, Gpatch11, Golph3l, Rara, Dclre1a, Fstl3, Xk, Ppp1r18, Mmut, Cmbl, Homer2, Sh3yl1, Mccc1, Slc67a2, Acvr1c, Scp2, Slc46a1, Nipsnap1, Brcc3, Elmod3,
Fitm2, Timcc, Alad, Idh1, Oard1, Abhd10, Kbtbd7, Zbed3, Ankef1, Fah, Fundc1, Fancf, Ppm1k, Pdp2, Pde3b, Lnx1, Epha5, Cxadr, Tpd52, Vsig10
